Organism: Mus musculus
Source: MSigDB 2026.2.Mm, GO biological process

Members (9):
Adal, Ada, Adk, Nt5e, Hprt1, Aprt, Ak1, Cda, Pgm2

Gene list: GOBP_RIBONUCLEOSIDE_BIOSYNTHETIC_PROCESS
ribonucleoside biosynthetic process
Exact source: GO:0042455
